TG(18:2(9Z,12Z)/22:2(13Z,16Z)/20:4(8Z,11Z,14Z,17Z))
Homo sapiens, Harmonizome dataset HMDB Metabolites of Enzymes

Link: http://www.hmdb.ca/metabolites/HMDB52706
Set type: metabolite
Association: protein-metabolite associations by manual literature curation
Measurement: association by literature curation

Genes (34):
APOA1 APOA4 APOA5 APOB APOC3 APOE CD36 CEL CES1 CETP CPT1A CPT1B CPT2 DGAT1 DGAT2 LIPA LIPC LIPE LIPF LIPG LPL MGLL MOGAT1 MOGAT2 MOGAT3
MTTP P4HB PLB1 PNLIP PNLIPRP1 PNLIPRP2 PNPLA3 PNPLA4 SLC27A1
